# negative regulation of protein transport

Organism: Homo sapiens
Source: miEAA, miRPathDB GO Biological process mature

microRNAs (3):
hsa-miR-34a-5p, hsa-miR-378a-3p, hsa-miR-452-5p
